# neuron projection regeneration (GO:0031102)

Organism: Caenorhabditis elegans
Source: WormEnrichr library Coexpression Predicted GO Biological Process 2018
Set type: genes predicted for the term from their co-expression with genes already linked to it

Genes (159):
bug-1, sup-37, unc-9, gbb-1, eff-1, blmp-1, rpl-11.2, clip-1, dyc-1, mrp-1, lin-59, ipp-5, sma-9, acy-3, ccb-1, camt-1, egl-2, alg-1, egl-19, zfh-2, egl-15, ftt-2, unc-96, acy-1, klc-2,
ncr-1, tax-6, hlb-1, apl-1, nlg-1, catp-1, jph-1, lin-1, rfip-1, unc-10, deb-1, tag-343, sem-4, unc-36, mlk-1, egl-8, unc-112, saeg-1, egl-10, ptl-1, jmjd-3.1, dlk-1, tmc-1, slo-1, egl-30,
exc-5, set-30, dys-1, abts-3, svh-5, unc-18, pat-12, lin-18, kin-36, ptp-3, unc-13, ldb-1, che-12, gpb-1, shn-1, unc-14, F21D12.3, frm-3, cpna-5, vhp-1, bar-1, dyn-1, syx-2, twk-8, unc-70,
madd-2, che-3, unc-103, lin-14, egl-13, rei-2, mab-31, unc-82, eps-8, unc-43, fos-1, svh-2, cdk-14, tom-1, rcan-1, snf-11, sup-12, iff-2, unc-41, asd-2, unc-83, bicd-1, unc-53, kin-20, tpa-1,
pat-2, jnk-1, kin-1, F43B10.1, B0198.3, unc-51, zag-1, nhr-3, cca-1, unc-79, unc-80, rrc-1, dep-1, exc-7, pde-4, unc-2, sek-1, kin-2, F54D1.6, ceh-18, ist-1, soc-2, unc-68, lgc-39, sad-1,
atgp-1, aat-5, hif-1, plx-2, egl-44, gpcp-1, ras-1, tag-180, aex-3, unc-64, unc-49, twk-18, feh-1, gar-3, hda-4, ZC190.4, gsa-1, kin-29, uig-1, hlh-30, unc-73, lin-2, unc-44, pac-1, kgb-1,
syd-1, ptb-1, mca-2, mef-2, gid-2, kcc-2, pry-1, plc-1, toca-1
